metaphase/anaphase transition of mitotic cell cycle
Caenorhabditis elegans, Gene Ontology annotations

The cell cycle process in which a cell progresses from metaphase to anaphase during mitosis, triggered by the activation of the anaphase promoting complex by Cdc20/Sleepy homolog which results in the degradation of Securin.

Identifier: GO:0007091
Synonyms: metaphase/anaphase transition by anaphase-promoting complex-dependent proteasomal ubiquitin-dependent protein catabolic process; mitotic metaphase/anaphase transition
Parent terms: is a mitotic cell cycle phase transition; is a metaphase/anaphase transition of cell cycle
Aspect: biological process
Evidence codes: IBA biological aspect of ancestor; IMP mutant phenotype

Genes annotated directly (3):
- apc-1 (Anaphase-promoting complex subunit 1): involved in, IMP PMID:11134076; IBA
- apc-2 (Anaphase-promoting complex subunit 2): involved in, IBA
- mat-1 (Cell division cycle protein 27 homolog): involved in, IBA
